Organism: Homo sapiens
Source: ChEA3 tissue library, urinary
Content: genes co-expressed with the factor in samples of this tissue

Co-expressed genes (300):
KAT14, CUTC, RAB39B, THYN1, ABCB7, BOD1, NAE1, CCNB1IP1, SIRAL1, HDDC2, DCP1B, FOXRED1, LAS1L, SALL2, SLC16A1, CENPH, SLC25A17, CIB2, SAAL1, USP39, ZDHHC22, UNG, ALKBH2, ZC4H2, SEPHS1,
CAMKV, RTRAF, NKAIN1, CCNG1, NUDT11, ZNF143, NUDT10, MRPL10, BUD13, USP28, PPM1J, SLC25A13, DCTN2, NSMCE4A, PMPCB, VDAC3, PSAT1, NT5M, ZMAT2, DOLPP1, METAP2, ADD2, DDX24, PUS3, CHST10,
PHGDH, NUP93, GLS2, GYG2, CDO1, ANP32A, NIPSNAP1, LARP7, CDCA7L, MRPS15, SHLD1, TUBB2B, TBP, STK26, UBLCP1, NAP1L3, BCCIP, ZNF212, POLD3, NIF3L1, ZNF34, PSIP1, ALG8, ODAD4, POLR3G,
RBPMS2, CCDC25, DEPDC1B, CBX1, FAM209B, VRK1, ERAL1, SLC25A3, VBP1, HSP90AB1, PPIL1, THRAP3, MSANTD3-TMEFF1, APEX1, KCTD2, RPS25, RTCB, MAD2L2, ART5, RIMS3, SMYD5, ORC3, RMI2, SEPTIN3, MSH2,
PSMB7, FUBP3, CRABP1, CRYGEP, WDHD1, AURKC, MARS1, MCM6, RIOK2, TRIM71, PRPF4, RP11-640N20.6, PDZD4, GFPT2, ZNF202, BBS4, PAICS, RND2, GPR19, RPL4, CDC25C, MRPS9, TXLNG, RP11-554D14.2, PLRG1,
SMARCD1, CLP1, PHF5A, NALF2, CACNG7, CPNE9, EIF3L, DNMT3B, OLFM2, ZNF18, NUP88, HNRNPC, KATNA1, PRIM1, POLE2, ZNF77, FAM131B, SYNDIG1L, FBL, PINX1, HNRNPA1, WASF1, SGF29, SLC7A3, CFAP95,
RNF20, SF3A3, SF3B2, SAE1, SNRPD2, MRPL45, USP44, PRMT5, BUB1B, PTTG1, PET117, ADPRM, CTNNBL1, PMEL, RPL24, CPSF4, C8orf88, CCNB2, FOXA3, INTS14, LCMT1, SNCB, GH2, POLR3D, CCDC92B,
HSF2, MBIP, AARS1, PPP1CC, FGFBP3, INTS9, NHEJ1, CLNS1A, CDK5RAP1, NAP1L1, PTPN5, HAUS1, HAPLN4, RTN4IP1, CDC23, ZNF30, CCDC112, SINHCAF, RCOR2, GUCA1A, SOX2, ATP5MF-PTCD1, NELL2, PSMD10, DNTTIP1,
RNF220, RIMS4, IMPDH2, FKBP3, SAMM50, CNMD, HDAC3, KIF17, TMEM121B, LARS1, MTA3, ALKBH1, EFNA3, PHC1, NUFIP1, CACNA2D2, CBX2, STOML2, HSDL1, RSL24D1, COPS6, LDHB, ACAT2, SART3, NPM1,
CDC123, SNRNP40, ORC1, PHF21B, DPPA5, RAN, PRDX4, RPS3A, SSRP1, OTX2, NTMT2, ATP6V1G2, FKBP1B, DPH5, NANOGP8, ZNF775, SNRPA, VRTN, EIF2B3, XRCC1, OLA1, NLN, CETN3, RFC4, CUEDC2,
NGDN, PTPMT1, NUP160, CA11, L1TD1, SET, GET1P1, NOLC1, PIMREG, RP11-390F4.2, AP1S2, PRMT1, CSTF3, SUPT16H, HCN4, CENPVL1, RP11-141O19.1, KDM1A, WBP11, C19orf84, STRAP, AASS, NASP, TMSB15A, RP11-277E18.2,
TRAPPC2L, IGF2BP3, ZIC2, LIPT2, BTF3L4P2, DNAAF3, SPA17, AKIRIN1, RPUSD2, PSMB5, MRM3, MRPL16, GSPT2, C1orf94, NAT9, RBM34, SNRPC, DNAJC8, SUPT3H, DDX50, CRYBA4, PDRG1, HES3, LIN28A, RSL1D1

Transcription factor: ZSCAN21 (zinc finger and SCAN domain containing 21)
